Organism: Homo sapiens
Source: Harmonizome dataset GeneRIF Biological Term Annotations
Set type: biological term
Association: gene-biological term associations from literature-supported statements describing functions of genes
Measurement: association by literature curation

Genes (7):
ALPP, POLA1, MCM10, RRBP1, RB1, KMT2A, KIF5B

Set: p180
